Organism: Homo sapiens
Source: ChEA3 tissue library, hematopoietic
Content: genes co-expressed with the factor in samples of this tissue

Co-expressed genes (300):
COL4A5, NKX2-3, HOXB2, VIM, SPNS2, BAHCC1, FOXC1, HOXB1, HOXB6, HOXB8, KRT17P2, HOXB4, CPXM1, RHPN1, MBOAT7, KRT17P6, RNF220, FGF10, CLIP2, HOXA9, ATP8B4, HERC2P11, SELENOP, GOLGA8B, HOXA5,
IGKV1-22, ANXA1, TBC1D9B, ETS2, MSI2, SPN, SMIM17, CHPF2, SLC38A10, RP11-488L18.4, HOXA6, PBXIP1, DMXL2, ADGRE5, RP11-19P22.10, LENG8, AADACP1, IGHD2-2, MCL1, RUNX1, ZNF185, GRIK5, CARD9, TRGC1, SYTL1,
KLF6, RPL12, DDX17, IGHD3-10, P2RY4, IGHD2-8, JUN, CICP14, TRBV6-7, RALGDS, H3-3B, CCDC188, FOSB, ATF3, HOMER3, GNA15, SEC16B, MDFI, HHEX, KRT17P1, DNM1P32, ATG16L2, MYO15B, GOLGA8N, MAMDC2,
CD99, NCR2, MLLT6, STING1, OSBPL5, TRGV6, TRBV8-2, TMEM164, RAB37, ARHGAP4, AHNAK, HSH2D, SERTAD2, PRDM16, DUSP8P1, TFDP2, HDAC10, RP11-271K11.1, RPL26, STX16, STAT6, SLC25A29, CAT, GOLGA8A, CCL1,
ACTR1B, ACIN1, DUSP10, TRAV28, C3orf80, PLCB2, H2BC21, RP3-431A14.4, ESYT2, TAGLN2, HOXB5, ARRB1, HOXA10, NFIX, ABCC1, ST3GAL4, WDR86, RPS24, AKT1, H1-10, WASH5P, IRX5, ABHD2, AC009948.7, INPPL1,
KLF13, IGKV1D-22, LRCH4, SUGP2, GRIFIN, F11R, ZNF655, FLT3, IGKV2-23, PIEZO1, RP4-816N1.8, IPPKP1, CLSTN3, SSH3, MYADM, MT-ND2, USP20, HOXB9, RPL10A, SYNGAP1, NPEPL1, TRBV7-5, RSRP1, VSIR, TPPP,
TRGV1, CACNG4, HOMER2P1, AHSA2P, PBX3, LDLRAD2, ATF6B, FNBP1, C11orf21, KCNAB2, MT-ND4, TGOLN2, TRBV27, ACADVL, TPT1, DLG4, IRF2BP2, MATN4, OGT, TNRC18, DDX39B, SF1, MAN2C1, STAC3, RIN3,
RGL2, SH2B1, GMDS, KDM5C, CPT1A, SRSF5, CABIN1, SLC17A9, RP1-20I3.3, POU5F1P5, NUFIP2, ZNF768, GPR27, UNC13D, ZDHHC8, ELF4, AC093162.5, IGSF10, PER1, RPS4X, PLXNB2, FBRS, ZNF219, NOP53, RP11-1212A22.1,
PKD1P1, LZTS2, SFXN3, BCL2L2, ADGRB1, ADGRG5, IER2, CCNL1, IGKV2D-23, H2BC20P, AMN, GAL3ST2, SH3BP1, LRRC37B, FOS, IGF2BP2, INO80E, TNFRSF4, KCNK5, CRIP1, IDS, RP13-685P2.8, C1RL, CLCN7, EEF1A1,
CIRBP, DUSP1, RPL23AP42, MT-ND4L, RPL39, RNASE12, CFD, FOSL2, DPY19L2, PABPC1L, SRRM2, CPA3, NR1I2, TRBV5-3, PARVG, PPM1F, PURB, PARP10, ARHGEF2, AHR, PI4KA, ANAPC2, MLC1, TRGJP2, MXD4,
TBXAS1, HSD17B1P1, MAPK8IP3, AIFM3, TRIB1, HOXA3, CREG1, MTA1, CMAHP, TMEM9B, MAN2B1, JUND, PRSS57, C21orf140, RPL22, SNRNP70, TRDV2, BLTP2, SEPTIN6, ZFP36L2, DDX3X, TM4SF1, MADD, AF011889.5, KAT2A,
TSPAN32, TRBV5-4, LTB4R2, EMB, HACD4, S100A1, PPP1R26, XBP1, MT-ND3, ATN1, CEBPA, WRNIP1, CAPN1, JMJD7-PLA2G4B, IGHD3-16, ITPRID2, NETO1, IGHD3-9, TRGJP, ARHGEF1, PTTG1IP, RELA, RPS2P5, CYSLTR2, ZXDC

Transcription factor: HOXB3 (homeobox B3)
